Organism: Homo sapiens
Source: Enrichr library Rummagene signatures
Set type: gene sets mined from supplementary tables of open-access papers
Resource: https://rummagene.com/

Labelled down (291):
ABAT, ABHD4, ACSS1, ACSS2, ACVR1C, ADA, ADHFE1, AGPAT2, ALDH3B2, ANGPT1, ANKRD42, ANKRD44, ANKS1B, ANXA9, ARHGAP28, ARHGEF6, ATP13A2, ATP2B4, ATP6V1B1, B3GALT2, B3GALT4, BARX2, BBOX1, BMF, BNIPL,
BRINP3, CA5B, CASP1, CCNJL, CD14, CDK18, CERS4, CHI3L1, CHRM3, CLCN4, CLIP3, CLSTN3, CMBL, CP, CRYGD, CTF1, CX3CL1, CXCL12, CYP39A1, CYYR1, DAPK1, DDIT4, DEGS2, DGKA, DIO2,
DNAAF19, DNAAF9, DPYD, DYRK1B, EBF1, EFHC1, EFNB1, ELF3, ELN, ENHO, ENTPD8, EPB41L4A, EPHA4, EPHB3, ETS1, ETS2, FABP3, FAM117A, FAM13A, FAM149B1, FAM47E, FAM47E-STBD1, FAM8A1, FAT4, FAXDC2,
FBLN5, FBXL2, FBXO2, FBXO32, FGF11, FHL1, FLNB, FLT3LG, FMO5, FOLR1, FOXI1, FOXS1, FREM3, FRMD4B, FUT2, FUT2BP, FXYD3, GABRE, GABRP, GAS1, GCNT1, GGT1, GGT2P, GGT3P, GGTLC1,
GGTLC2, GGTLC3, GLCCI1, GNG2, GRAMD1C, GRIN2A, HBP1, HFE, HHAT, HLX, HMGCLL1, HSD11B2, IFI35, IGSF10, IL17RC, IL17RE, IRX3, ITGB3, ITGB4, KAT2B, KCND1, KCNK15, KCNK3, KLHL24, LAMB3,
LGR4, LIPH, LIPK, LIX1, LLGL2, LMCD1, LMO3, LRIG1, LRRC75B, LRRTM4, LURAP1L, MAB21L1, MAF, MAP1A, MARCHF2, MB, MBOAT2, MDGA2, MFSD2B, MGARP, MINDY1, MME, MMP13, MR1, MTHFR,
MUC13, MXD4, NAP1L5, NPR2, NPY1R, NR3C2, NRG4, NTRK2, NUDT7, OLFM4, OLFML3, OPTN, ORAI3, OSBPL5, OSCP1, PAIP2B, PAPLN, PCDH10, PCDH8, PDE1C, PDE8B, PDGFRA, PDZK1IP1, PEX11A, PHYHIPL,
PI15, PIK3IP1, PLA2R1, PLCD1, PLCD4, PLEKHH3, PLEKHS1, PLXNB3, PNRC1, POF1B, POPDC1, PPL, PPM1K, PPP1R3C, PRKCD, PRKCE, PRLR, PROC, PRRG2, PRSS23, PTAFR, PTCHD1, PTGFR, PTK2B, PTK6,
RAB19, RAB6B, RANBP3L, RARB, RASD2, RASGRP3, RASSF4, RBMS3, RBP4, RCAN2, RERG, RGS9, RIPK3, RNF152, RNF39, ROPN1L, S100A8, SAMD9L, SATB1, SCNN1G, SCRG1, SELENOP, SEMA3D, SEMA3E, SEMA6D,
SFXN3, SIDT2, SLC15A2, SLC16A4, SLC26A2, SLC35E2A, SLC35E2B, SLC38A3, SLC39A13, SLC40A1, SLC43A2, SLC66A3, SLC67A1, SLC7A8, SLC9A9, SMOC1, SNCA, SORBS2, SP110, SPP1, SPTLC3, SQOR, SSBP2, STEAP4, SULF1,
SULT1E1, SVIL, SYNC, SYT12, TACR1, TCP11L2, TFCP2L1, TGM5, THRB, THRSP, THSD7A, TJP3, TLCD2, TMCC3, TMEM125, TMEM139, TMEM140, TMEM45B, TMTC1, TNFRSF14, TNFSF10, TNIK, TNS2, TP53INP1, TRADD,
TRIM15, TRO, TSC22D3, TSHZ2, TTBK2, TXNIP, UNC13D, UPK3B, UST, VASN, VEGFA, VTCN1, VWA7, WNK2, YPEL2, ZFYVE1

Set: PMC4388387-pone.0122333.s001.xls-HCC38 WTG Down 12h-Unnamed 1
Study: PMC4388387
